Set: TRUNK
Species: Homo sapiens
Database: Enrichr library TISSUES Curated 2025
Set type: genes or proteins expressed in a tissue or cell type
Resource: https://tissues.jensenlab.org/Search

Genes (982):
A1BG, AACS, ABCA13, ABCA7, ABCC11, ACACA, ACADSB, ACOT11, ACSM6, ACTG2, ACTR6, ACVR2A, ACYP1, ADA, ADA2, ADAM11, ADAMTS17, ADAT2, ADCY6, ADGRE1, ADGRG5, ADORA2A, ADPRH, ADPRM, ADPRS,
ADRB2, AFG2B, AGAP2, AGR2, AHSG, AIRE, AK1, AKAP13, AKAP5, AKIRIN1, AKR1D1, AKT2, ALKBH3, ALKBH7, AMPH, AMZ2, ANGPTL4, ANKFY1, ANKRD17, ANO9, ANP32E, ANXA6, APBB1IP, APCDD1, APCDD1L,
APH1A, APIP, AQR, ARFGAP1, ARGLU1, ARHGAP8, ARHGEF12, ARL2BP, ARL5A, ARL8A, ARMC10, ARRB2, ASCC2, ASCC3, ATAD3B, ATG10, ATG13, ATG16L1, ATG2A, ATG2B, ATP11B, ATP2A1, ATP2C1, ATP5MF, ATP5MG,
ATP5PD, ATP6V1H, ATP8B2, ATXN3, AURKA, AZGP1, B3GALNT2, B3GNT7, BAG1, BCL11B, BECN1, BEX2, BFSP1, BICDL1, BIN2, BIRC2, BIRC5, BLOC1S6, BMP2K, BMP5, BPIFA2, BRCA1, BTAF1, BTC, BTN1A1,
BTN3A2, BTN3A3, BUD31, CACNA2D2, CADPS, CALCOCO1, CALCOCO2, CALML4, CAMK4, CANT1, CARS2, CASP10, CASP4, CASP8, CASR, CBR1, CC2D2A, CCAR1, CCDC107, CCDC159, CCDC6, CCL25, CCL27, CCM2, CCND3,
CCNF, CCNG1, CCNI2, CCPG1, CCR2, CCR8, CCT4, CD163L1, CD164, CD1E, CD27, CD320, CD3E, CD4, CD5, CD99L2, CDC42EP1, CDIPT, CDK13, CDK5R1, CDK7, CDKN2C, CDKN2D, CEL, CEP57,
CEP76, CFAP298, CHAD, CHD3, CHEK1, CHEK2, CHRNA1, CHRNA3, CIP2A, CIZ1, CKAP2L, CLCN7, CLDN7, CLEC3A, CLIC1, CLMN, CMC2, CMYA5, CNOT11, CNOT4, COA3, COG7, COIL, COL9A1, COLQ,
COMMD3-BMI1, COMMD4, COMMD5, COPS2, COPS3, COPS7A, COQ10A, COQ8A, COQ8B, CORO1A, CRISPLD2, CRYAB, CRYGS, CRYZL1, CSAG1, CSN1S1, CSRNP3, CST2, CST4, CTNNBL1, CTSC, CTSK, CTSV, CTTN, CUL9,
CUX1, CXCL12, CXCL16, CXCR3, CYB561, CYP2A6, CYP2C8, CYP2C9, CYP2U1, CYP4Z1, CYREN, CYTIP, DAAM1, DAZAP2, DBNL, DCAF7, DCST2, DCT, DCTN5, DDR2, DDX19B, DDX43, DDX52, DEAF1, DEF8,
DENND1C, DEPTOR, DFFA, DHDDS, DHX35, DIP2A, DIPK2B, DIXDC1, DLC1, DMAC1, DNASE1L2, DNTT, DNTTIP1, DNTTIP2, DOC2A, DOCK7, DOK7, DONSON, DRG2, DSEL, DTWD1, DTX2, DUOX1, DUOX2, DUOXA1,
DUOXA2, DUS3L, DUSP5, DYSF, E2F8, EDARADD, EDEM1, EDEM2, EEPD1, EFHD1, EIF4E2, EIF5AL1, ELMO3, ELP3, ENTREP1, EOGT, EPN1, ERCC6, ERG, ERGIC3, ESCO1, ESCO2, ESF1, ESR1, ESR2,
ESRP1, ESYT2, ETV7, EXOC2, EXOC7, EXOSC10, EXOSC2, F2RL2, FABP3, FABP7, FASTKD1, FBH1, FBP1, FBXL12, FBXO3, FBXW2, FCHO1, FCSK, FDCSP, FERMT3, FGB, FGFR2, FGFR4, FGGY, FKBP3,
FKBP4, FKBP5, FLII, FLNB, FN3KRP, FOSB, FOXA1, FOXN1, FOXR2, FUT7, FXR1, FXYD3, FYTTD1, GABARAPL1, GAL3ST4, GALNT6, GALT, GBP2, GDNF, GDPD5, GET4, GFPT2, GFRA4, GGA2, GGT6,
GHDC, GINS4, GJB6, GLRX2, GNA13, GNAI2, GNGT2, GOLGA7, GOLGA8B, GPA33, GPR132, GPR157, GPR183, GPR82, GRAP2, GRB2, GRPR, GSDMD, GSDME, GSTK1, GTPBP8, GZMK, H1-3, H3C7, HAL,
HBA1, HBA2, HCFC1, HCFC1R1, HDAC2, HHEX, HHIPL2, HID1, HLA-DPA1, HM13, HMCN2, HMGA1, HMMR, HNRNPD, HPN, HPX, HSD17B12, HSPA9, HSPB1, HTN3, ICOS, ID4, IFT22, IFT74, IFT80,
IGFALS, IKBKB, IKZF1, IKZF3, IL18R1, IL21R, IL22RA2, IL33R, IL38, IL4R, ILF2, IMPA1, INPP5K, IRAG2, ITGB5, ITIH1, ITIH5, ITK, ITM2A, ITPKC, ITPRID2, IYD, JARID2, JPT1, KANK3,
KAT7, KCNA3, KCNAB1, KCNJ11, KCNJ16, KCNJ5, KCTD17, KDM8, KIAA0040, KIAA1217, KIDINS220, KIF15, KIF20B, KIF9, KLC3, KLHL12, KLHL27, KLHL6, KLRG2, KMT2C, KMT5A, KMT5B, KNG1, KRT16, KRT19,
KRT71, KRTAP11-1, LACRT, LAMA5, LAMP1, LARP1B, LDAF1, LEF1, LENG1, LETM1, LGALS3BP, LGR6, LHCGR, LIMS2, LIN7A, LIN9, LIPC, LLGL1, LMCD1, LMF2, LMOD1, LPAR6, LRCH3, LRIG1, LRRC26,
LRRIQ1, LSM14A, LTF, LY6E, LY75-CD302, LYSMD4, MACROD2, MAEA, MAGED2, MAGI3, MAGOHB, MARK4, MARS1, MARVELD3, MAST4, MAU2, MAX, MCL1, MCM10, MEOX1, METRNL, METTL21A, MFGE8, MIEF2, MIMS2,
MLPH, MLST8, MMP19, MPP3, MPP7, MRAP, MROH1, MRPL14, MRPL17, MRPL20, MRPL41, MRPS16, MRTFB, MS4A7, MTA1, MTA2, MTFMT, MTHFD2, MTHFSD, MTPAP, MTX2, MUC1, MUC15, MUCL1, MXD3,
MYADM, MYBL2, MYBPC1, MYH14, MYO18A, MYOF, MZB1, NAA40, NADSYN1, NAGPA, NAP1L1, NAP1L2, NAT10, NBPF1, NBPF15, NCAPD2, NCOA4, NDUFA2, NEDD1, NEDD9, NEK2, NEK4, NELFCD, NEMF, NEU3,
NEU4, NEURL3, NFKB2, NGFR, NHEJ1, NIN, NKIRAS2, NKX2-1, NLRC4, NLRP6, NOD1, NOD2, NOP16, NOSTRIN, NPHP3, NR1H2, NR2F2, NRIP1, NRP1, NRP2, NT5C2, NUDT1, NUDT14, NUTF2, OASL,
OAZ3, ODF2L, OR56B1, ORAI1, ORC3, OSBPL11, OSGIN1, OVOL2, OXGR1, PARM1, PARP10, PARP15, PARP4, PARP9, PARPBP, PARVA, PAX1, PCBP2, PDCD7, PDE7A, PDE8B, PDLIM7, PDRG1, PDZRN4, PELI1,
PELI3, PERP, PES1, PFDN1, PFDN5, PFDN6, PFKM, PGAP1, PGAP2, PGLYRP2, PGM2, PHB1, PHF6, PIGA, PIGM, PIK3C2B, PIK3C2G, PIK3IP1, PITRM1, PKIG, PKMYT1, PKN1, PLA2G2F, PLAGL1, PLCG1,
PLD3, PLEKHA8, PLK4, PLP2, PLPP6, PLSCR4, PMEPA1, PNKD, PNN, PNPO, PODNL1, POLL, POP5, POU2F1, PPM1M, PPP1R12C, PPP1R14C, PPP1R18, PPP1R8, PPP1R9B, PQBP1, PRDM15, PRELID3A, PREX2, PRH1,
PRH2, PRICKLE3, PRKAA1, PRKD2, PRKRIP1, PRL, PRMT5, PROB1, PRORP, PRPF31, PRRC2C, PRSS16, PRUNE1, PRXL2B, PSMB7, PSME3, PSME4, PTCRA, PTGES, PTMA, PTP4A2, PTPN6, PTPRCAP, PTPRR, PTPRU,
PTTG1, PTTG1IP, PUS1, PWWP3A, PYCR3, PYROXD2, QARS1, QRSL1, RAB27A, RAB29, RAB34, RAB37, RAB4B, RABEP2, RABEPK, RABGAP1, RABGGTA, RAD17, RAG2, RALB, RANBP17, RBCK1, RBM22, RBM38, RBM6,
RBMX, RCAN1, RCC1, RDH5, RETSAT, RGS1, RIOX1, RLIM, RMDN1, RNF111, RNF128, RNF135, RNF14, RNF20, RNF207, RNF213, RNF40, RNPS1, ROPN1B, RPE, RPL15, RPL30, RPL32, RPL36, RPL38,
RPL7, RPLP2, RPP14, RPS11, RPS17, RPS19BP1, RPS20, RPS24, RPS6KA1, RPUSD4, RRN3, RSL24D1, RUBCN, RUFY4, RUVBL2, RWDD3, S100A13, S100A2, S100A8, S1PR5, SAA2, SACK1A, SAMSN1, SASH1, SCAI,
SCD, SCGB1D1, SCGB2A1, SCGB2A2, SCML4, SCN9A, SCPEP1, SDC1, SDHC, SDR42E1, SEC24C, SEC62, SEPHS1, SEPTIN1, SERINC2, SERPINA1, SERPINB5, SFI1, SFXN1, SGK3, SGO1, SHC1, SHLD1, SHMT1, SIGLEC1,
SIGLEC10, SIGMAR1, SIK3, SIMC1, SIVA1, SKA1, SLA2, SLAMF8, SLC16A10, SLC16A11, SLC17A8, SLC19A1, SLC1A5, SLC24A5, SLC25A10, SLC25A16, SLC25A4, SLC26A4, SLC35B2, SLC35C1, SLC35E2B, SLC38A10, SLC39A1, SLC44A4, SLC46A2,
SLC52A3, SLC5A5, SLC61A1, SLC6A14, SLC6A20, SLC6A6, SLCO1B1, SLMAP, SMC5, SMPD4, SNAI1, SNTB1, SNTB2, SNX11, SNX15, SNX20, SNX29, SORT1, SOX7, SPACA9, SPATC1L, SPC24, SPDEF, SPHK1, SPIB,
SPIDR, SPIN2B, SPNS1, SPTSSB, SREK1, SRI, SRP68, SRPRA, SRSF5, SRSF8, ST6GAL1, ST6GALNAC2, ST6GALNAC6, STAG2, STAP2, STARD9, STATH, STAU2, STK16, STOML1, SUCLG2, SUCO, SUN1, SVEP1, SYDE2,
SYNE3, SYNE4, SYS1, SYTL2, TBC1D10A, TBC1D16, TBC1D17, TBX6, TCF7, TCF7L2, TCOF1, TCP11L2, TCTN1, TDO2, TESPA1, TFAP2C, TFDP2, TG, TGOLN2, THAP6, THEMIS, THEMIS2, THSD4, THUMPD2, TIGD5,
TIMM8B, TKFC, TLE1, TLR3, TMEM116, TMEM138, TMEM184B, TMEM198, TMEM234, TMEM256, TMEM43, TMEM51, TMEM63B, TMEM91, TMLHE, TMPO, TMSB10, TMT1A, TMTC1, TMX2, TNFRSF18, TNFSF11, TP53INP1, TPD52L2, TPGS1,
TPO, TPRG1, TRADD, TRAF3, TRAF5, TRAIP, TRAM1, TREX1, TRIM16, TRIM21, TRIM24, TRIM33, TRIM56, TRIM6-TRIM34, TSHR, TSPAN17, TTC12, TTC39A, TTF2, TTLL3, TUBB6, TUBD1, TUBG2, TUT4, TXNRD1,
UBAP2L, UBE2F, UBE2L6, UBE2Z, UBOX5, UBR4, UBTD2, UCK1, UGDH, UGT2B15, UHRF1, UMODL1, USB1, USP51, UVSSA, UXT, VDAC1, VMAC, VPS26C, VPS29, VTCN1, VTI1A, VTN, WDR1, WDR59,
WDR90, WEE2, WHAMM, WNT10A, WNT3A, WNT4, WNT7A, WNT7B, XAF1, XPO5, XPO6, XRCC5, XYLB, YWHAB, YY1AP1, ZACN, ZBTB45, ZC3H14, ZC3HC1, ZCCHC24, ZCCHC7, ZDHHC12, ZDHHC3, ZFP62, ZFYVE1,
ZFYVE27, ZFYVE28, ZGPAT, ZKSCAN2, ZMAT4, ZMAT5, ZNF135, ZNF140, ZNF146, ZNF175, ZNF304, ZNF385A, ZNF394, ZNF407, ZNF467, ZNF485, ZNF525, ZNF574, ZNF615, ZNF619, ZNF620, ZNF665, ZNF668, ZNF675, ZNF696,
ZNF750, ZNF823, ZNF839, ZNHIT3, ZNHIT6, ZSCAN30, ZSCAN32
